Disease: cardiofaciocutaneous syndrome 3
Species: Caenorhabditis elegans
Database: Alliance of Genome Resources disease annotations
Description: A cardiofaciocutaneous syndrome that has material basis in heterozygous mutation in the MAP2K1 gene on chromosome 15q22.31.
Identifier: DOID:0111462
Synonyms: CFC3
Parent terms: is a autosomal dominant disease; is a cardiofaciocutaneous syndrome
Evidence codes: IEA electronic annotation

Associated genes (1):
- mek-2 (Dual specificity mitogen-activated protein kinase kinase mek-2): implicated via orthology, IEA based on MAP2K1 (Hsa)
